Organism: Schizosaccharomyces pombe
Source: PomBase single-locus phenotype annotations

Genes whose perturbation gives this phenotype (2):
- exo2 (exonuclease II Exo2): exo2delta (deletion, transcript expression level) PMID:29914874
- mei4 (DNA-binding forkhead transcription factor, meiotic Mei4): mei4+ (wild_type, Overexpression, microscopy) PMID:17927811

Phenotype: increased level of middle meiotic gene mRNA during vegetative growth
A cell phenotype observed in the vegetative growth phase of the life cycle in which the amount of RNA transcribed from middle meiotic genes measured in a cell is higher than normal (i.e. higher than observed in wild-type cells during vegetative growth). Middle meiotic genes are normally transcribed during meiotic nuclear division.
Identifier: FYPO:0005128
Synonyms: increased level of middle meiosis gene mRNA during vegetative growth; increased level of middle meiotic gene RNA during vegetative growth; increased level of middle meiotic gene transcripts during vegetative growth
Parent terms: is a increased level of meiotic gene mRNA during vegetative growth
